Factor: Rrp40 (Ribosomal RNA processing 40) (part 1 of 2)
Species: Drosophila melanogaster
Database: GTRD 18.06
Method: at least one ChIP-seq meta-cluster of the factor in the promoter, -1000 to +100 bp from the transcription start site

Bound genes (6085):
128up, 14-3-3epsilon, 14-3-3zeta, 140up, 4E-T, a, a10, a6, Aasdh, Aatf, ABCB7, Abcd1, Abcd3, Abi, Abl, Abp1, abs, Acadvl, Acat1, Acat2, Acbp1, ACC, Acf, achi, Ack,
Ack-like, Acn, ACOX1, Acph-1, Acsl, Act42A, Actbeta, Actn, ACXD, Ada, Ada2a, Ada2b, Ada3, Adar, Adat1, Adck1, Adck5, Adf1, AdipoR, Adk2, Adk3, adp, Adsl, Adss, Aduk,
Aef1, Afg3l2, aft, Afti, ago, AGO1, AGO2, Agpat1, Agpat2, Agpat3, Agps, agt, Ahcy, AhcyL1, AIF, AIMP1, AIMP2, AIMP3, Ak2, Ak6, Akap200, akirin, Akr1B, Akt, Aladin,
AlaRS, AlaRS-m, Alas, alc, Ald1, Aldh-III, Alg-2, Alg1, Alg11, Alg13, Alg2, Alg3, Alg7, Alg9, Alh, alien, ALiX, AlkB, Alms1a, Alp1, Alp12, alph, alpha-Cat, alpha-Catr, alpha-Est10,
alpha-Man-Ia, alpha-Man-Ib, alpha-Man-IIa, alpha-Man-IIb, alpha-Spec, alpha4GT1, alphaSnap, alphaTub67C, alphaTub84B, alphaTub84D, Alr, Als2, alt, Amacr, AMPdeam, Amph, AMPKalpha, amrt, Amt, ana1, ana2, ana3, Ance, anchor, angel,
Ankle2, Ankrd49, anne, Anp, Ant2, AnxB11, AnxB9, Aos1, AP-1-2beta, AP-1gamma, AP-1mu, AP-1sigma, AP-2alpha, AP-2mu, AP-2sigma, Apc, APC10, aph-1, aPKC, Apl, apolpp, app, APP-BP1, Appl, Aprt,
apt, Apt1, Aptx, AQP, Arc42, Arf1, Arf4, Arf6, ArfGAP1, ArfGAP3, Arfip, Arfrp1, Argk2, Arglu1, Argp, ArgRS, ArgRS-m, ari-1, ari-2, Arl1, Arl2, Arl4, Arl5, Arl6IP1, Arl8,
arm, armi, Arms, Arp1, Arp10, Arp3, Arp53D, Arpc1, Arpc2, Arpc3A, Arpc4, Arpc5, arr, Ars2, Art1, Art3, Art4, Art7, Art8, Arts, Arv1, arx, Asap, Asator, Asciz,
asf1, ash1, ash2, Ask1, asl, AsnRS, AsnRS-m, asp, Asph, ASPP, AspRS, AspRS-m, asrij, asRNA:CR11538, asRNA:CR42254, asRNA:CR42547, asRNA:CR42871, asRNA:CR43257, asRNA:CR43425, asRNA:CR43463, asRNA:CR43467, asRNA:CR43469, asRNA:CR43470, asRNA:CR43629, asRNA:CR43730,
asRNA:CR43786, asRNA:CR43824, asRNA:CR43833, asRNA:CR43864, asRNA:CR43933, asRNA:CR44019, asRNA:CR44031, asRNA:CR44053, asRNA:CR44067, asRNA:CR44093, asRNA:CR44107, asRNA:CR44169, asRNA:CR44179, asRNA:CR44291, asRNA:CR44367, asRNA:CR44368, asRNA:CR44375, asRNA:CR44381, asRNA:CR44390, asRNA:CR44690, asRNA:CR44807, asRNA:CR44850, asRNA:CR44960, asRNA:CR44962, asRNA:CR44972,
asRNA:CR44982, asRNA:CR44989, asRNA:CR45009, asRNA:CR45124, asRNA:CR45131, asRNA:CR45139, asRNA:CR45162, asRNA:CR45175, asRNA:CR45281, asRNA:CR45479, asRNA:CR45481, asRNA:CR45525, asRNA:CR45612, asRNA:CR45714, asRNA:CR45806, asRNA:CR45828, asRNA:CR45865, asRNA:CR45873, asRNA:CR45874, asRNA:CR45891, asRNA:CR45895, asRNA:CR45912, asRNA:CR45928, asRNA:CR45929, asRNA:CR46070,
asRNA:CR46082, asRNA:CR46093, asRNA:CR46104, asRNA:CR46107, asRNA:CR46262, asRNA:CR46263, ast, AstA-R1, asun, Asx, Atac2, Atac3, Atat, ATbp, Atf6, Atg1, Atg12, Atg13, Atg14, Atg16, Atg17, Atg18a, Atg18b, Atg2, Atg3,
Atg4b, Atg5, Atg6, Atg7, Atg8a, Atg9, ath, atl, atms, atos, Atox1, ATP6AP2, ATP7, ATP8A, Atpalpha, ATPCL, ATPsynB, ATPsynbeta, ATPsynC, ATPsynCF6, ATPsynD, ATPsyndelta, ATPsynE, ATPsynF, ATPsynG,
ATPsyngamma, ATPsynO, Atu, Atx2, Atxn7, aub, aurA, aurB, aus, aux, ave, awd, Axn, Axs, Axud1, az2, B4, B52, bai, Baldspot, ball, bam, Bap170, Bap55, Bap60,
barc, barr, baz, bbc, BBIP1, BBS1, bbx, bc10, BCAS2, bchs, BckdhA, BCL7-like, bcn92, Bdbt, bdg, Bdp1, bdwf, BEAF-32, beag, bel, Bem46, ben, Bet1, Bet3, Bet5,
beta'COP, beta-Man, beta-PheRS, beta3GalTII, beta4GalNAcTA, beta4GalNAcTB, beta4GalT7, betaCOP, betaGlu, betaTub56D, Bgb, bgcn, BHD, BI-1, bic, BicD, Bicra, bif, BigH1, bigmax, Bin1, bin3, bisc, Bka, blanks,
Blm, Blos1, Blos4, blp, blw, Bmcp, bmm, BNIP3, boca, bocks, BOD1, Boh2, boi, bol, bon, bonsai, Boot, bora, BORCS5, BORCS6, BORCS7, borr, botv, bowl, Br140,
brat, Brca2, Brd8, Bre1, Brf, brm, brn, Bro, Brr2, Bruce, brun, brv3, BRWD3, bs, bsd, bsf, Bsg, bsk, BTBD9, BtbVII, BthD, Btk, Btnd, btz, Bub1,
BubR1, Buffy, Bug22, BuGZ, Bulli, bun, bur, bves, bwa, Bx, Bx42, bys, c(2)M, c(3)G, c11.1, c12.1, c12.2, C3G, ca, CaBP1, cact, cactin, Cad87A, Cadps, Caf1-105,
Caf1-180, Caf1-55, cag, CAH3, cal1, CalpA, Calr, Cals, caly, CaMKII, Camp, cana, CanB, CanB2, Cand1, Cap-D3, Cap-G, Cap-H2, Caper, Capr, capt, car, CASK, casp, Catsup,
cav, caz, cbc, Cbl, Cbp20, Ccdc114, CCDC53, Ccdc58, Ccdc85, CCHa1-R, Ccm3, Ccs, CCT2, CCT3, CCT4, CCT5, CCT7, CCT8, Ccz1, CD98hc, CDase, Cdc14, Cdc16, Cdc27, Cdc37,
Cdc42, Cdc45, Cdc5, Cdc50, Cdc6, Cdc7, Cdep, CdGAPr, cdi, Cdk12, Cdk2, CDK2AP1, Cdk4, Cdk5, Cdk7, Cdk8, Cdk9, cdm, Cds, Ced-12, ced-6, Cen, CenB1A, CenG1A, Cenp-C,
Cep135, Cep97, cer, Cerk, cert, cerv, Cf2, Cfp1, Cftr, cg, CG10011, CG10026, CG10038, CG10053, CG10055, CG10077, CG10089, CG10098, CG10137, CG10139, CG10147, CG10151, CG10165, CG10171, CG10194,
CG10195, CG10214, CG10222, CG10232, CG1024, CG10254, CG10265, CG10283, CG10286, CG10321, CG10324, CG10333, CG10336, CG10338, CG10340, CG10343, CG10347, CG10353, CG10366, CG10375, CG10376, CG10383, CG10395, CG10405, CG10413,
CG10417, CG10418, CG10428, CG10435, CG10444, CG10445, CG10462, CG10465, CG10466, CG10470, CG10492, CG10508, CG10510, CG10516, CG10527, CG10543, CG10555, CG10561, CG10565, CG10576, CG10581, CG10584, CG10600, CG10602, CG10616,
CG10628, CG10631, CG10638, CG10646, CG10669, CG10674, CG10681, CG10731, CG10738, CG1074, CG10747, CG10802, CG10804, CG10809, CG10853, CG10859, CG10863, CG10866, CG10874, CG10898, CG10903, CG10904, CG10907, CG10914, CG10931,
CG10947, CG10948, CG10949, CG10959, CG10973, CG10979, CG10984, CG11007, CG1103, CG11030, CG11035, CG1105, CG11050, CG11052, CG11076, CG11089, CG11095, CG11109, CG11110, CG11122, CG11123, CG11125, CG11127, CG11141, CG11149,
CG1116, CG11170, CG11178, CG11180, CG11200, CG11247, CG11248, CG11257, CG11263, CG11267, CG11279, CG11309, CG11333, CG11334, CG11342, CG11357, CG11360, CG11362, CG11367, CG11396, CG11398, CG11409, CG11413, CG11414, CG11417,
CG1142, CG11436, CG11444, CG11454, CG11456, CG1146, CG11474, CG11504, CG11523, CG11537, CG11560, CG11562, CG11563, CG11583, CG11586, CG11590, CG11593, CG11596, CG11597, CG11601, CG1161, CG11617, CG11638, CG11658, CG11679,
CG11694, CG11696, CG11699, CG1172, CG11722, CG11723, CG11737, CG11755, CG11756, CG11771, CG11777, CG11779, CG11788, CG11790, CG11791, CG11807, CG11808, CG11811, CG11825, CG11837, CG11839, CG11857, CG11858, CG11882, CG11885,
CG11899, CG11902, CG11906, CG11927, CG11961, CG11964, CG11970, CG11975, CG11980, CG11983, CG11986, CG11999, CG12010, CG12012, CG12016, CG12024, CG12025, CG12054, CG12056, CG12065, CG12081, CG12084, CG12091, CG12093, CG12096,
CG12099, CG12104, CG12107, CG12112, CG12121, CG12123, CG12128, CG12129, CG12155, CG12159, CG12170, CG12171, CG12177, CG12182, CG12194, CG12213, CG12219, CG12236, CG12237, CG12241, CG12253, CG1227, CG12279, CG12299, CG12301,
CG12316, CG12320, CG12321, CG12325, CG1233, CG12341, CG12343, CG1236, CG12375, CG12384, CG1239, CG12391, CG12499, CG12567, CG12576, CG12608, CG1265, CG12659, CG12698, CG12702, CG1271, CG12713, CG12728, CG12746, CG1275,
CG12773, CG12795, CG12811, CG12818, CG12848, CG12849, CG12851, CG12863, CG12883, CG12895, CG12909, CG12929, CG12935, CG12942, CG12945, CG12974, CG12986, CG12991, CG13001, CG13005, CG13014, CG13016, CG13018, CG13032, CG1307,
CG13084, CG13086, CG13088, CG1309, CG13096, CG13097, CG13123, CG13126, CG13148, CG13151, CG1316, CG1317, CG13175, CG13177, CG13185, CG13192, CG13204, CG13220, CG13295, CG13319, CG13326, CG13334, CG13339, CG13344, CG13364,
CG13365, CG13373, CG13380, CG13384, CG13390, CG13392, CG13398, CG13430, CG1344, CG13484, CG13501, CG13531, CG1354, CG13551, CG13560, CG13585, CG13599, CG1360, CG13601, CG13603, CG13605, CG13609, CG13623, CG13625, CG13630,
CG13667, CG13671, CG13689, CG13690, CG13692, CG13698, CG1371, CG13742, CG13748, CG13751, CG13766, CG13775, CG13784, CG13806, CG13807, CG13850, CG13876, CG13887, CG13896, CG13901, CG13917, CG13926, CG13955, CG13970, CG13994,
CG14005, CG14036, CG14043, CG1407, CG14073, CG14074, CG14079, CG14100, CG14104, CG14130, CG14135, CG1416, CG14182, CG14194, CG14200, CG14207, CG14210, CG14220, CG14223, CG14229, CG14230, CG14232, CG14244, CG14252, CG14285,
CG14286, CG14292, CG14312, CG14314, CG14321, CG14322, CG14339, CG14341, CG14352, CG1440, CG14408, CG14411, CG14414, CG14435, CG14440, CG14441, CG14442, CG14450, CG14464, CG14478, CG14480, CG14483, CG14511, CG14543, CG14545,
CG14561, CG14562, CG14610, CG14613, CG14621, CG14630, CG14641, CG14646, CG14650, CG14657, CG14664, CG14667, CG14671, CG14683, CG14693, CG14696, CG14710, CG14712, CG14721, CG14757, CG14764, CG14767, CG14777, CG14778, CG14795,
CG14803, CG14805, CG14810, CG14817, CG14818, CG14829, CG1486, CG14860, CG14864, CG14879, CG14881, CG14903, CG14907, CG1492, CG14931, CG14965, CG14966, CG14968, CG14969, CG14971, CG14982, CG14985, CG14995, CG15011, CG15012,
CG15014, CG15019, CG15027, CG15073, CG15082, CG15083, CG15084, CG15097, CG15098, CG15099, CG15117, CG15120, CG1513, CG15141, CG15160, CG15208, CG15209, CG15213, CG1529, CG15308, CG1532, CG15356, CG15362, CG15386, CG15387,
CG15390, CG1542, CG15432, CG15435, CG15439, CG15443, CG15445, CG15465, CG15484, CG15514, CG15525, CG15528, CG15533, CG15535, CG15536, CG15561, CG15599, CG15601, CG15653, CG15701, CG15706, CG1571, CG15715, CG15717, CG15739,
CG15743, CG15747, CG1575, CG15771, CG1578, CG15812, CG15814, CG1582, CG15877, CG15891, CG15912, CG15914, CG15916, CG15922, CG15923, CG15930, CG1598, CG1602, CG1603, CG1620, CG1622, CG1628, CG1632, CG1636, CG1637,
CG1640, CG1648, CG1662, CG1663, CG1671, CG16711, CG16717, CG16721, CG16753, CG1677, CG16787, CG16812, CG16865, CG16868, CG16888, CG16890, CG16896, CG16903, CG16935, CG16952, CG16953, CG16972, CG16974, CG16986, CG16989,
CG17002, CG17019, CG1703, CG17065, CG17068, CG17078, CG17110, CG17127, CG17129, CG17141, CG17162, CG17186, CG17187, CG17202, CG17207, CG17219, CG17230, CG17233, CG17249, CG17260, CG17266, CG17271, CG17292, CG17294, CG17327,
CG17328, CG17343, CG17364, CG1737, CG1738, CG17385, CG17486, CG17490, CG17493, CG17528, CG17562, CG17574, CG17593, CG17597, CG17598, CG17600, CG17612, CG17625, CG1764, CG17646, CG17648, CG17652, CG17660, CG17681, CG17683,
CG17712, CG17721, CG17734, CG17746, CG17754, CG17768, CG17816, CG17834, CG17841, CG1785, CG17855, CG17883, CG1789, CG1792, CG17977, CG18004, CG18011, CG18048, CG18081, CG18094, CG1812, CG18170, CG18190, CG18213, CG1824,
CG18259, CG18262, CG18278, CG18343, CG1840, CG18418, CG18428, CG18508, CG18528, CG18549, CG18586, CG18659, CG18661, CG18731, CG18749, CG18766, CG18809, CG18870, CG1896, CG1902, CG1907, CG1910, CG1927, CG1941, CG1943,
CG1951, CG1965, CG1998, CG2003, CG2004, CG2006, CG2017, CG2059, CG2063, CG2076, CG2100, CG2116, CG2124, CG2126, CG2147, CG2162, CG2182, CG2186, CG2200, CG2202, CG2211, CG2217, CG2218, CG2224, CG2225,
CG2246, CG2247, CG2260, CG2310, CG2321, CG2519, CG2604, CG2608, CG2611, CG2614, CG2617, CG2656, CG2680, CG2681, CG2685, CG2691, CG2694, CG2698, CG2701, CG2747, CG2765, CG2767, CG2790, CG2794, CG2811,
CG2818, CG2852, CG2875, CG2887, CG2889, CG2906, CG2909, CG2921, CG2924, CG2926, CG2931, CG2938, CG2972, CG2991, CG2993, CG30001, CG30010, CG30015, CG30020, CG30059, CG3008, CG30091, CG30094, CG30096, CG30100,
CG30105, CG30108, CG30109, CG30120, CG30122, CG30156, CG30159, CG30161, CG3021, CG30289, CG3032, CG30338, CG30344, CG30349, CG3036, CG30373, CG30379, CG3038, CG30383, CG30389, CG30392, CG30394, CG3040, CG30414, CG30423,
CG30427, CG3045, CG30466, CG30467, CG30484, CG30496, CG3061, CG3065, CG3071, CG3085, CG31021, CG3104, CG31041, CG31064, CG3107, CG31075, CG31100, CG31109, CG31122, CG31125, CG31126, CG31140, CG31141, CG31142, CG31156,
CG31195, CG31211, CG31220, CG31223, CG31224, CG31229, CG31249, CG31251, CG31278, CG31301, CG31344, CG31360, CG31365, CG31368, CG31381, CG31388, CG31457, CG31460, CG3149, CG31493, CG31495, CG31510, CG31516, CG31522, CG31523,
CG31548, CG31549, CG31550, CG31626, CG3163, CG31633, CG31635, CG31636, CG31637, CG31638, CG3165, CG31650, CG31678, CG31715, CG31717, CG31729, CG31743, CG31751, CG31759, CG3176, CG31776, CG31789, CG31800, CG31855, CG31875,
CG31886, CG3191, CG31915, CG31917, CG31922, CG31937, CG31955, CG31957, CG31974, CG3198, CG31998, CG32022, CG32066, CG32069, CG32099, CG32100, CG32104, CG32112, CG32147, CG32176, CG32195, CG32196, CG32202, CG32221, CG3223,
CG3224, CG32243, CG3225, CG3226, CG32262, CG32263, CG32264, CG32276, CG32280, CG32281, CG32313, CG32318, CG32365, CG32409, CG32425, CG32428, CG32436, CG32448, CG32452, CG32473, CG32483, CG32486, CG3253, CG32533, CG32547,
CG32554, CG32573, CG32576, CG32579, CG32590, CG32599, CG32625, CG32638, CG32679, CG32708, CG32767, CG3277, CG32772, CG32795, CG3281, CG32812, CG32813, CG32814, CG32817, CG32832, CG32856, CG3294, CG33017, CG33062, CG3308,
CG3309, CG33090, CG33107, CG33111, CG33116, CG33144, CG33155, CG33158, CG33169, CG33170, CG33172, CG33177, CG33181, CG33203, CG33228, CG33229, CG33230, CG33298, CG33303, CG33331, CG33332, CG3335, CG3337, CG33474, CG33493,
CG33494, CG33506, CG33523, CG3356, CG3358, CG33635, CG33672, CG33679, CG3368, CG33695, CG33722, CG33791, CG3386, CG33932, CG33947, CG33964, CG33969, CG33981, CG33995, CG34001, CG34012, CG34015, CG34033, CG3407, CG3408,
CG34116, CG34125, CG34126, CG34132, CG34133, CG34140, CG34149, CG34150, CG34159, CG34163, CG34164, CG34174, CG34179, CG34183, CG34195, CG34199, CG3420, CG34200, CG34203, CG34213, CG34228, CG34250, CG34288, CG34290, CG34293,
CG3430, CG34308, CG34313, CG34315, CG34316, CG34334, CG3434, CG34348, CG34355, CG3436, CG3437, CG34376, CG34396, CG34404, CG34408, CG34447, CG3448, CG3457, CG3500, CG3505, CG3520, CG3527, CG3529, CG3534, CG3548,
CG3552, CG3556, CG3558, CG3566, CG3589, CG3594, CG3609, CG3618, CG3625, CG3626, CG3631, CG3632, CG3634, CG3638, CG3651, CG3652, CG3662, CG3698, CG3702, CG3703, CG3704, CG3719, CG3726, CG3732, CG3735,
CG3744, CG3760, CG3764, CG3776, CG3777, CG3793, CG3803, CG3808, CG3815, CG3817, CG3847, CG3860, CG3862, CG3894, CG3902, CG3909, CG3918, CG40045, CG4022, CG40228, CG4036, CG4041, CG4042, CG4049, CG4069,
CG4074, CG4080, CG4098, CG4101, CG41099, CG41128, CG4119, CG4174, CG4186, CG4199, CG4210, CG42232, CG42238, CG42239, CG42245, CG42258, CG42260, CG42271, CG4230, CG42306, CG42307, CG42331, CG42336, CG42340, CG42353,
CG42360, CG42361, CG42365, CG42371, CG42372, CG42374, CG42375, CG42379, CG4238, CG42380, CG42381, CG4239, CG42391, CG42404, CG42445, CG42455, CG42488, CG42495, CG42496, CG42497, CG42512, CG42516, CG42518, CG42526, CG42535,
CG42536, CG42542, CG42553, CG42554, CG42568, CG4259, CG42613, CG42637, CG42676, CG42699, CG42700, CG42724, CG42740, CG42788, CG42806, CG4281, CG42813, CG4282, CG42832, CG42837, CG42857, CG4291, CG4293, CG4294, CG4297,
CG43062, CG43078, CG43102, CG4313, CG43163, CG4318, CG43190, CG43191, CG43229, CG4324, CG43273, CG43293, CG43317, CG4332, CG43324, CG43342, CG43346, CG43367, CG4338, CG4360, CG43736, CG43739, CG43783, CG43867, CG4390,
CG43954, CG44000, CG44001, CG44002, CG44040, CG44088, CG44194, CG4424, CG44249, CG44286, CG44303, CG4440, CG4452, CG44532, CG4455, CG44774, CG44838, CG4497, CG4502, CG45049, CG45069, CG45085, CG45086, CG45088, CG45089,
CG45092, CG45099, CG45100, CG4511, CG45218, CG4537, CG4553, CG4554, CG4565, CG4572, CG4592, CG4593, CG4596, CG4598, CG4610, CG4611, CG4612, CG4615, CG4619, CG4622, CG4627, CG46280, CG46281, CG46303, CG46309,
CG46311, CG46312, CG4658, CG4678, CG4679, CG4686, CG4707, CG4709, CG4730, CG4743, CG4751, CG4768, CG4789, CG4806, CG4820, CG4853, CG4854, CG4860, CG4866, CG4880, CG4882, CG4884, CG4887, CG4896, CG4911,
CG4927, CG4935, CG4942, CG4949, CG4951, CG4968, CG4970, CG4972, CG4975, CG4984, CG5003, CG5004, CG5013, CG5021, CG5026, CG5033, CG5039, CG5056, CG5068, CG5080, CG5087, CG5104, CG5112, CG5114, CG5116,
CG5126, CG5131, CG5149, CG5174, CG5180, CG5181, CG5191, CG5196, CG5214, CG5235, CG5250, CG5273, CG5274, CG5276, CG5281, CG5290, CG5292, CG5323, CG5327, CG5339, CG5346, CG5355, CG5359, CG5377, CG5382,
CG5390, CG5412, CG5439, CG5445, CG5447, CG5466, CG5478, CG5500, CG5504, CG5510, CG5515, CG5532, CG5543, CG5554, CG5555, CG5569, CG5592, CG5611, CG5645, CG5653, CG5664, CG5674, CG5676, CG5715, CG5721,
CG5726, CG5727, CG5731, CG5742, CG5746, CG5776, CG5787, CG5793, CG5800, CG5805, CG5808, CG5815, CG5823, CG5828, CG5846, CG5850, CG5854, CG5877, CG5880, CG5885, CG5886, CG5902, CG5913, CG5916, CG5946,
CG5961, CG5986, CG5989, CG6005, CG6015, CG6028, CG6040, CG6051, CG6066, CG6073, CG6083, CG6094, CG6144, CG6153, CG6178, CG6180, CG6191, CG6195, CG6204, CG6230, CG6236, CG6276, CG6282, CG6293, CG6294,
CG6299, CG6310, CG6324, CG6325, CG6340, CG6409, CG6418, CG6420, CG6425, CG6428, CG6443, CG6454, CG6470, CG6479, CG6511, CG6550, CG6565, CG6567, CG6574, CG6583, CG6607, CG6610, CG6621, CG6638, CG6650,
CG6654, CG6659, CG6664, CG6665, CG6674, CG6685, CG6686, CG6689, CG6693, CG6695, CG6700, CG6701, CG6707, CG6712, CG6724, CG6726, CG6729, CG6761, CG6766, CG6770, CG6785, CG6788, CG6791, CG6805, CG6833,
CG6843, CG6845, CG6878, CG6923, CG6928, CG6937, CG6951, CG6961, CG6962, CG6966, CG6983, CG6984, CG6985, CG7006, CG7011, CG7029, CG7044, CG7065, CG7071, CG7099, CG7101, CG7110, CG7130, CG7133, CG7137,
CG7139, CG7148, CG7156, CG7166, CG7168, CG7182, CG7183, CG7202, CG7215, CG7218, CG7220, CG7222, CG7227, CG7239, CG7246, CG7272, CG7275, CG7289, CG7322, CG7326, CG7328, CG7332, CG7341, CG7369, CG7376,
CG7382, CG7384, CG7386, CG7394, CG7420, CG7430, CG7453, CG7457, CG7483, CG7484, CG7492, CG7518, CG7519, CG7523, CG7530, CG7536, CG7544, CG7546, CG7550, CG7556, CG7564, CG7565, CG7600, CG7632, CG7639,
CG7646, CG7650, CG7655, CG7656, CG7668, CG7685, CG7692, CG7694, CG7707, CG7724, CG7728, CG7730, CG7739, CG7741, CG7744, CG7745, CG7747, CG7755, CG7772, CG7785, CG7789, CG7791, CG7800, CG7824, CG7840,
CG7849, CG7872, CG7878, CG7879, CG7881, CG7889, CG7903, CG7914, CG7920, CG7943, CG7945, CG7950, CG7963, CG7966, CG7970, CG7974, CG7985, CG7987, CG7988, CG7997, CG8001, CG8003, CG8004, CG8010, CG8026,
CG8031, CG8032, CG8036, CG8043, CG8046, CG8060, CG8064, CG8067, CG8079, CG8089, CG8093, CG8097, CG8128, CG8132, CG8135, CG8142, CG8149, CG8152, CG8155, CG8159, CG8173, CG8176, CG8187, CG8188, CG8191,
CG8195, CG8202, CG8206, CG8209, CG8230, CG8237, CG8243, CG8272, CG8281, CG8289, CG8298, CG8312, CG8314, CG8319, CG8320, CG8321, CG8323, CG8326, CG8353, CG8360, CG8366, CG8372, CG8379, CG8388, CG8389,
CG8399, CG8401, CG8405, CG8414, CG8420, CG8435, CG8441, CG8460, CG8461, CG8475, CG8478, CG8490, CG8500, CG8507, CG8516, CG8520, CG8526, CG8531, CG8569, CG8578, CG8611, CG8613, CG8617, CG8635, CG8642,
CG8668, CG8671, CG8673, CG8675, CG8677, CG8679, CG8726, CG8728, CG8745, CG8765, CG8777, CG8778, CG8788, CG8814, CG8818, CG8833, CG8834, CG8837, CG8839, CG8841, CG8858, CG8892, CG8915, CG8924, CG8929,
CG8939, CG8950, CG8993, CG9003, CG9004, CG9008, CG9018, CG9030, CG9044, CG9062, CG9067, CG9068, CG9084, CG9107, CG9114, CG9132, CG9135, CG9150, CG9154, CG9166, CG9171, CG9175, CG9205, CG9213, CG9215,
CG9231, CG9240, CG9257, CG9281, CG9286, CG9288, CG9300, CG9302, CG9304, CG9328, CG9330, CG9344, CG9346, CG9356, CG9380, CG9386, CG9391, CG9393, CG9406, CG9410, CG9426, CG9427, CG9467, CG9471, CG9485,
CG9515, CG9536, CG9547, CG9577, CG9586, CG9588, CG9590, CG9609, CG9626, CG9630, CG9636, CG9641, CG9643, CG9646, CG9662, CG9663, CG9667, CG9674, CG9705, CG9706, CG9727, CG9752, CG9775, CG9776, CG9784,
CG9795, CG9801, CG9839, CG9849, CG9853, CG9855, CG9875, CG9886, CG9890, CG9896, CG9902, CG9915, CG9917, CG9921, CG9922, CG9933, CG9945, CG9948, CG9951, CG9953, CG9961, CG9967, CG9986, CG9992, Charon,
chb, Chc, Chchd2, Chchd3, Chd1, Chd3, Chd64, CheA56a, CheB42c, CheB93a, Chi, chic, chico, chif, chk, ChLD3, chm, CHMP2B, CHOp24, Chpf, Chrac-14, Chrac-16, chrb, Chro, Cht2,
Ciao1, CIAPIN1, cib, cic, cid, cin, cindr, Cip4, Cirl, Cisd2, Ciz1, ck, Cka, CkIalpha, CkIIalpha, CkIIalpha-i1, CkIIalpha-i3, CkIIbeta, ckn, Cks30A, Cks85A, cl, Claspin, Clbn, Clc,
ClC-b, ClC-c, Clic, CLIP-190, ClpX, CLS, clu, cmb, cmet, Cmpk, cn, Cnb, CNBP, cnc, Cnep1r2, cni, cnn, cno, Cnot4, CNPYb, Cnx99A, Coa7, Coa8, Cog2, Cog3,
Cog4, Cog6, cold, colt, Cont, conv, Coprox, Coq2, Coq3, Coq4, Coq6, Coq7, Coq9, cora, CoRest, Corin, coro, cort, Cortactin, cos, Cox10, Cox17, COX4, COX5A, COX5B,
COX6B, COX7A, COX7AL2, COX7B, COX7C, COX8, Cp110, Cp190, cpa, cpb, Cpes, Cpr, Cpr60D, Cpsf100, Cpsf160, Cpsf6, Cpsf73, CPT2, cpx, CR14117, CR15345, CR18166, CR18217, CR18275, CR31032,
CR33221, CR33222, CR33318, CR33319, CR41440, CR43142, CR43158, CR43361, CR43670, CR43671, CR43727, CR44383, CR45315, CR45716, Crag, crb, crc, CrebB, Creld, CRIF, crim, Crk, crm, crn, crok,
crol, crp, crq, Crtc, Cse1, Csk, Csl4, CSN1b, CSN3, CSN4, CSN5, CSN6, CSN7, CSN8, Csp, CstF50, CstF64, csul, csw, cta, CtBP, CTCF, Ctf4, Cth, CtIP,
Ctl1, Ctl2, ctp, Ctr1A, Ctr9, ctrip, CtsB, CtsF, CtsK1, CtsL1, Ctu1, Ctu2, Cubn2, cue, cuff, Cul1, Cul2, Cul3, Cul4, Cul5, Cul6, cutlet, cv, Cwc25, cyc,
CycA, CycB, CycB3, CycC, CycD, CycE, CycG, CycH, CycK, CycT, CycY, Cyfip, CYLD, Cyp1, cyp33, Cyp40, Cyp6a22, Cyp6u1, Cyp6v1, cype, Cypl, cyr, CysRS, cyst, Cyt-b5,
Cyt-c-p, Cyt-c1, D1, D12, D19A, D19B, da, DAAM, Daao1, Dab, Dad, Dad1, daed, dah, dao, Dap160, dare, Dark, Daxx, Dbct, dbo, Dbp21E2, Dbp45A, Dbp73D, Dbp80,
Dci, dco, Dcp-1, DCP1, DCP2, Dcps, Dcr-1, Dcr-2, DCTN1-p150, DCTN2-p50, DCTN3-p24, DCTN4-p62, DCTN5-p25, DCTN6-p27, Dd, Ddrgk1, Ddx1, Deaf1, Debcl, DEF8, defl, Dek, del, deltaCOP, Den1,
DENR, Der-1, Der-2, Dera, Desat1, Det, Df31, Dg, Dgat2, Dgkepsilon, dgo, Dgp-1, dgrn, dgt1, dgt2, dgt3, dgt6, Dh44, Dhc36C, Dhc64C, Dhdds, Dhit, Dhod, DhpD, Dhpr,
Dhps, Dhrs4, Dhx15, dia, Diap1, didum, Diedel, dikar, Dim1, Dip-B, Dip-C, DIP1, DIP2, Dis3, Dis3l2, disp, dj-1beta, dl, Dlc90F, dlg1, Dlg5, Dlic, Dlip2, Dlip3, Dlish,
dlp, dlt, dmpd, dmrt93B, dmt, Dmtn, DnaJ-1, DnaJ-60, DnaJ-H, DNAlig1, dnt, Dnz1, Doa, dob, dock, dod, Dok, Dolk, dom, dome, dop, dor, Dora, dos, Dp,
Dp1, dpa, Dpck, DPCoAC, Dph1, Dph2, Dph3, Dph4, Dph5, Dpit47, Dpm1, Dpm2, Dpm3, DppIII, dpr19, Dpy-30L1, Drak, Drat, dre4, Dredd, Dref, Drep2, Drep4, Drice, drk,
Droj2, Dronc, drongo, drosha, Drp1, drpr, Drsl6, dsd, dsh, Dsp1, Dtd, dtn, Dtwd2, Duba, DUBAI, dup, Dus1, Dus3, dUTPase, dwg, dx, Dyb, Dyrk3, E(bx), E(Pc),
e(r), E(var)3-9, e(y)3, E(z), E2f1, E2f2, ea, Eaf, Eaf6, eag, ear, eas, Eato, Eb1, ebd1, ebi, ebo, ec, ecd, Echs1, eco, ECSIT, Edc3, Edem1, Edem2,
EDTP, eEF1alpha1, eEF1alpha2, eEF1beta, eEF1delta, eEF1gamma, eEF2, eEF5, Efa6, eff, Efr, Egfr, egg, egh, egl, Egm, Ehbp1, eIF1, eIF1A, eIF2A, eIF2alpha, eIF2Balpha, eIF2Bbeta, eIF2Bdelta, eIF2Bepsilon,
eIF2beta, eIF2Bgamma, eIF2D, eIF3a, eIF3b, eIF3c, eIF3d1, eIF3e, eIF3f1, eIF3g1, eIF3h, eIF3i, eIF3j, eIF3k, eIF3l, eIF3m, eIF4A, eIF4B, eIF4E1, eIF4E6, eIF4EHP, eIF4G1, eIF4G2, eIF4H1, eIF5,
eIF5B, eIF6, Eip63E, elg1, elgi, elm, EloA, EloB, EloC, Elp1, Elp2, Elp3, Elp4, Elp5, Elys, ema, emb, EMC1, EMC10, EMC2A, EMC2B, EMC3, EMC4, EMC5, EMC6,
EMC7, EMC8-9, emei, EMRE, ena, enc, EndoA, EndoGI, endos, Eno, enok, Enoph, ens, Ent1, Ent2, Eogt, Epg5, Eph, Ephrin, Epp, Eps-15, epsilonCOP, Ercc1, eRF1, eRF3,
ergic53, Ero1L, ERp44, ERp60, ERR, esc, escl, Esyt2, Etfb, Etl1, Ets96B, Ets97D, Evi5, ewg, exd, Exd2, Exo70, Exo84, exu, ey, fab1, fabp, Fadd, faf, Faf2,
Fak, fal, FAM21, Fam92, fan, Fancd2, FANCI, Fancl, Fancm, fand, Fas1, FASN1, Fatp1, fax, FBgn0010812, FBgn0014002, FBgn0015393, FBgn0021818, FBgn0022772, FBgn0026370, FBgn0027885, FBgn0028336, FBgn0028974, FBgn0029899, FBgn0030294,
FBgn0031821, FBgn0031842, FBgn0032361, FBgn0033356, FBgn0033465, FBgn0035416, FBgn0035707, FBgn0035987, FBgn0036125, FBgn0036660, FBgn0036998, FBgn0036999, FBgn0037010, FBgn0037636, FBgn0037744, FBgn0038035, FBgn0038421, FBgn0039450, FBgn0039959, FBgn0040237, FBgn0051713, FBgn0052226, FBgn0053199, FBgn0058178, FBgn0082953,
FBgn0083984, FBgn0259234, FBgn0259700, FBgn0259704, FBgn0259705, FBgn0259979, FBgn0260441, FBgn0261014, FBgn0261353, FBgn0261381, FBgn0262511, FBgn0263740, FBgn0263755, FBgn0264740, FBgn0264741, FBgn0264751, FBgn0264816, FBgn0265182, FBgn0265193, FBgn0265434, FBgn0265988, FBgn0266421, FBgn0266452, FBgn0267727, FBgn0267912
